Transcription factor: ZBTB5 (zinc finger and BTB domain containing 5)
Species: Homo sapiens
Database: ChEA3 tissue library, innate immunity
Content: genes co-expressed with the factor in samples of this tissue

Co-expressed genes (300):
ZBTB10, HSPA13, SMARCA5, MTMR9, CSRNP2, USP42, MAP4K4, MAPK8, MAP4K5, FRS2, SPAG9, VAV2, WASL, GPBP1, TRIM36, RNF11, SESTD1, ZCCHC14, TSC22D2, SUCO, DNAJC6, WDR48, TNFAIP1, FMR1, ZXDB,
RAB12, ZRANB1, KHDRBS3, SEMA3A, BRD1, UBE2O, CSRP2, KRAS, SAMD8, PTP4A1, CCDC82, DYRK1A, NCK2, DUSP8, FOXO3, UBE2H, ABHD17C, DDIT4, FZD6, FERMT2, POU2F1, BASP1, TXNDC16, PRKCI, MIER3,
ZKSCAN2, PPP2CB, AK4, NIPA1, RAB21, ARID4B, GNAI1, CPEB2, RNF144A, SMAD4, EIF4ENIF1, NDST4, AZIN1, OSBP, RABGAP1, UNC5C, GOLGA4, PHF2, RAB22A, ZBTB18, SESN3, BMPR2, HECW2, WDR47, NEDD1,
CDC42EP4, KCTD3, DHX36, LHFPL6, PEX5, DNM3, AIDA, DUSP16, TMEM170A, RIMKLB, FBXO11, ZNF326, TIPRL, MOB1B, B4GALT4, MACO1, TCF20, ZNF189, MDGA1, IGSF3, FZD7, ZFP28, CCSER2, HSPA12A, SIN3A,
AKT3, SPAG1, PIK3CA, NKAPD1, LRIG1, FUBP3, UST, RSF1, UBFD1, CDKN1B, NAV2, RBMXL1, SYN1, ARHGAP21, ARMCX1, ITGB8, MARCHF5, RSBN1, SMIM13, EPC2, RAD21, BCL9, KLF12, ZFP1, RUFY3,
LRFN5, NEDD4L, FXR1, LONRF1, ZFTA, GLIS3, GNG4, SAMD4A, FNDC4, HDIP1, OGA, NXN, MN1, CACHD1, GPR161, KDM5B, TAB3, ZNF618, DONSON, MARCKSL1, KMT5B, TNPO2, DMTF1, MTURN, PPM1B,
MAGI3, NECTIN3, GAB1, CASK, TLE1, YTHDC1, TANC1, RASSF8, PGAP1, KDM1A, TJP1, RRN3, PCDH17, MFAP1, PRKAB2, TNKS, ZHX2, CHD3, SMC3, ZNF711, PARD3, USP31, KLF7, SETD5, TENT4A,
SH3BGRL2, VAPB, UNC119B, GPRIN1, DNAJB4, GAREM1, SLC22A23, FAM171B, BRMS1L, JAZF1, PAFAH1B1, RCN1, LIMCH1, WASF1, AXIN2, CCDC181, PLCB1, RB1CC1, TOX3, GSK3B, GLI3, RSRC2, ATXN7L3B, ATRNL1, HNRNPA0,
CPNE8, PTPRA, CADM2, LRCH2, CRACD, ECE1, UBN2, SMARCA1, MARCKS, FAM3C, BRAF, ZNF608, NRXN2, ZNF300, C22orf23, EHBP1, BOC, LAMA5, CDK5R1, MBOAT2, IGF1R, RNF38, CREBZF, TRA2A, LARP1B,
ZMYND11, EPHA4, ARHGEF7, XKR7, FSTL5, PPP4R2, CUL4B, TMEM200C, DACH1, DHX40, POGZ, AFDN, CLASP2, FAM184A, FAXC, RFX3, RP5-1187M17.10, PIK3R3, PCDHA6, PCDHA11, ZNF536, PEG3, JAG1, ROBO1, DLG5,
SENP2, CHML, NBEA, STAU1, YES1, SCN8A, NAV1, KIF3A, KIFAP3, DDX6, YWHAE, NCAM2, CADM4, PAX3, REV3L, NSD3, FAM219A, GOLGA2P7, TP53BP1, SLC8A2, NOL4, CDC42BPA, SCRN1, RDX, TCF7L1,
TRPC1, STOX2, SNAP91, TCEAL7, STK39, PHLPP1, SOX9, LRP6, FAM76B, GTF3C4, NETO2, SLAIN1, PPM1E, MCC, RP3-403A15.5, HABP4, KLHDC10, CCNG2, OLFM2, SORBS1, LRRC4C, KIT, NYAP1, NOVA2, SRGAP3
